Gene set: hsa-miR-601
Species: Homo sapiens
Database: Harmonizome dataset TargetScan Predicted Conserved microRNA Targets
Description: microRNA 601. microRNAs (miRNAs) are short (20-24 nt) non-coding RNAs that are involved in post-transcriptional regulation of gene expression in multicellular organisms by affecting both the stability and translation of mRNAs. miRNAs are transcribed by RNA polymerase II as part of capped and polyadenylated primary transcripts (pri-miRNAs) that can be either protein-coding or non-coding. The primary transcript is cleaved by the Drosha ribonuclease III enzyme to produce an approximately 70-nt stem-loop precursor miRNA (pre-miRNA), which is further cleaved by the cytoplasmic Dicer ribonuclease to generate the mature miRNA and antisense miRNA star (miRNA*) products. The mature miRNA is incorporated into a RNA-induced silencing complex (RISC), which recognizes target mRNAs through imperfect base pairing with the miRNA and most commonly results in translational inhibition or destabilization of the target mRNA. The RefSeq represents the predicted microRNA stem-loop. [provided by RefSeq, Sep 2009] (NCBI Entrez Gene Database, 693186)
Link: http://www.targetscan.org/cgi-bin/targetscan/vert_70/targetscan.cgi?mirg=hsa-miR-601
Set type: microRNA
Association: target gene-microRNA associations predicted using conserved miRNA seed sequences
Measurement: association by computational motif search

Genes (97):
- SNN (stannin)
- B3GNT9 (UDP-GlcNAc:betaGal beta-1,3-N-acetylglucosaminyltransferase 9)
- RSKR (ribosomal protein S6 kinase related)
- CUL3 (cullin 3)
- EEA1 (early endosome antigen 1)
- SIRT1 (sirtuin 1)
- PRKACB (protein kinase cAMP-activated catalytic subunit beta)
- TEC (tec protein tyrosine kinase)
- FBLN7 (fibulin 7)
- GPX8 (glutathione peroxidase 8 (putative))
- ISOC1 (isochorismatase domain containing 1)
- KCNJ12 (potassium inwardly rectifying channel subfamily J member 12)
- RO60 (Ro60, Y RNA binding protein)
- FBXO42 (F-box protein 42)
- PIK3R3 (phosphoinositide-3-kinase regulatory subunit 3)
- NRG3 (neuregulin 3)
- LHFPL2 (LHFPL tetraspan subfamily member 2)
- NME9 (NME/NM23 family member 9)
- RGS9BP (regulator of G protein signaling 9 binding protein)
- GLIPR2 (GLI pathogenesis related 2)
- PRR14L (proline rich 14 like)
- EIF4EBP3 (eukaryotic translation initiation factor 4E binding protein 3)
- ANKHD1-EIF4EBP3 (ANKHD1-EIF4EBP3 readthrough)
- ANKRD6 (ankyrin repeat domain 6)
- WDR87 (WD repeat domain 87)
- LBH (LBH regulator of Wnt signaling pathway)
- SINHCAF (SIN3-HDAC complex associated factor)
- TMEM132B (transmembrane protein 132B)
- PTP4A1 (protein tyrosine phosphatase 4A1)
- BCL2L2 (BCL2 like 2)
- ALG9 (ALG9 alpha-1,2-mannosyltransferase)
- PCDH11Y (protocadherin 11 Y-linked)
- GPR12 (G protein-coupled receptor 12)
- MCMBP (minichromosome maintenance complex binding protein)
- ZBTB4 (zinc finger and BTB domain containing 4)
- PTPN11 (protein tyrosine phosphatase non-receptor type 11)
- ST8SIA3 (ST8 alpha-N-acetyl-neuraminide alpha-2,8-sialyltransferase 3)
- AQP1 (aquaporin 1 (Colton blood group))
- TRAF5 (TNF receptor associated factor 5)
- TMEM242 (transmembrane protein 242)
- DYRK1A (dual specificity tyrosine phosphorylation regulated kinase 1A)
- PPP2R2D (protein phosphatase 2 regulatory subunit Bdelta)
- YWHAZ (tyrosine 3-monooxygenase/tryptophan 5-monooxygenase activation protein zeta)
- LHX1 (LIM homeobox 1)
- JUP (junction plakoglobin)
- ZNF385A (zinc finger protein 385A)
- ELAVL1 (ELAV like RNA binding protein 1)
- CD109 (CD109 molecule)
- PALM2AKAP2 (PALM2 and AKAP2 fusion)
- MGA (MAX dimerization protein MGA)
- NFKBIZ (NFKB inhibitor zeta)
- MBNL1 (muscleblind like splicing regulator 1)
- FOXG1 (forkhead box G1)
- ZBTB38 (zinc finger and BTB domain containing 38)
- PRRC2B (proline rich coiled-coil 2B)
- SLC6A6 (solute carrier family 6 member 6)
- DELE1 (DAP3 binding cell death enhancer 1)
- PSMA5 (proteasome 20S subunit alpha 5)
- DUSP5 (dual specificity phosphatase 5)
- ZNF710 (zinc finger protein 710)
- RICTOR (RPTOR independent companion of MTOR complex 2)
- JCAD (junctional cadherin 5 associated)
- ZDHHC17 (zDHHC palmitoyltransferase 17)
- NRP2 (neuropilin 2)
- SEC61A1 (SEC61 translocon subunit alpha 1)
- POU2F1 (POU class 2 homeobox 1)
- WIZ (WIZ zinc finger)
- CYTH3 (cytohesin 3)
- SH2B3 (SH2B adaptor protein 3)
- TAFA5 (TAFA chemokine like family member 5)
- TSC1 (TSC complex subunit 1)
- UNC5C (unc-5 netrin receptor C)
- RBBP4 (RB binding protein 4, chromatin remodeling factor)
- MATR3 (matrin 3)
- ZFHX4 (zinc finger homeobox 4)
- IQSEC1 (IQ motif and Sec7 domain ArfGEF 1)
- CDC73 (cell division cycle 73)
- SH3TC2 (SH3 domain and tetratricopeptide repeats 2)
- SIRPA (signal regulatory protein alpha)
- SOX11 (SRY-box transcription factor 11)
- AAK1 (AP2 associated kinase 1)
- ZBTB44 (zinc finger and BTB domain containing 44)
- KCNK10 (potassium two pore domain channel subfamily K member 10)
- TAOK1 (TAO kinase 1)
- EML1 (EMAP like 1)
- FAM120C (family with sequence similarity 120 member C)
- INSIG1 (insulin induced gene 1)
- XIAP (X-linked inhibitor of apoptosis)
- HLF (HLF transcription factor, PAR bZIP family member)
- CLMN (calmin)
- RIMOC1 (RAB7A interacting MON1-CCZ1 complex subunit 1)
- TSTD2 (thiosulfate sulfurtransferase like domain containing 2)
- PURB (purine rich element binding protein B)
- ETNK1 (ethanolamine kinase 1)
- MIER1 (MIER1 transcriptional regulator)
- ARRB1 (arrestin beta 1)
- NFAT5 (nuclear factor of activated T cells 5)
